Organism: Sus scrofa
Source: Gene Ontology annotations
Aspect: molecular function
Evidence codes: IBA biological aspect of ancestor; IEA electronic annotation

Genes annotated directly (3):
- COPS5 (COP9 signalosome subunit 5): enables, IBA
- SENP8 (SUMO peptidase family member, NEDD8 specific): enables, IEA; IBA
- USP21 (ubiquitin specific peptidase 21): enables, IEA

Further genes annotated to more specific terms (1):
UCHL3

GO term: deNEDDylase activity
An isopeptidase activity that cleaves NEDD8 from a target protein to which it is conjugated.
Identifier: GO:0019784
Synonyms: NEDD8-specific protease activity
Parent terms: is a ubiquitin-like protein peptidase activity
Child terms with annotated genes: cysteine-type deNEDDylase activity (1)
